GO0006089 lactate metabolic process
Mus musculus, miEAA, miRWalk GO mature

microRNAs (4):
- mmu-miR-19b-3p
- mmu-miR-24-3p
- mmu-miR-301b-3p
- mmu-miR-324-3p
